Disease: Extranodal marginal zone B-cell lymphoma
Species: Homo sapiens
Database: DisGeNET, all sources
UMLS: C1955690
Class: Neoplastic Process

Score below 0.1, mostly text-mined (23):
AGTR1, BIRC3, CD19, MS4A1, TNFRSF8, CDR2, FGF2, IGH, IRF4, LAIR1, MME, VEGFA, KNTC1, MALT1, IGHV3OR16-7, IGHV3-69-1, CRBN, KRT20, PWWP3A, LOC390714, LOC102723407, LOC102724971, LOC105379528
